Organism: Homo sapiens
Source: miEAA, miRPathDB GO Biological process mature

microRNAs (1):
hsa-miR-210-3p

microRNA set: regulation of hepatocyte growth factor receptor signaling pathway
